Gene list: PMC9243239-DataSheet 1.docx-0-AKT3 AKT3
Species: Homo sapiens
Database: Enrichr library Rummagene kinases
Study: PMC9243239
Set type: gene sets mined from supplementary tables of open-access papers
Resource: https://rummagene.com/

Genes (53):
ARID1A, ATRX, BCL10, BIRC8, BLM, BTK, CCND1, CDC42, CDKN2A, CIITA, CUL3, DAPK1, DPYD, EPHA5, ERCC4, EXT1, FANCF, FGA, FGFR2, FOXO1, GATA6, GSK3B, H1-2, HSD3B1, HSD3B2,
IRF4, KDR, LATS2, MAP3K1, MEN1, MSH6, MYCN, NKX3-1, NTHL1, PARP1, PDK1, PIK3R2, PRDM1, PTPRB, RAD51B, REL, RSPO2, SERPINB3, SERPINB4, SMAD3, SMO, SPTA1, STAT6, TET2, TNFRSF11A,
TSC2, WAS, XIAP
